Hermansky-Pudlak syndrome 1
Rattus norvegicus, Alliance of Genome Resources disease annotations

A Hermansky-Pudlak syndrome that has material basis in homozygous or compound heterozygous mutation in the HPS1 gene on chromosome 10q24.

Identifier: DOID:0060539
Synonyms: albinism with hemorrhagic diathesis and pigmented reticuloendothelial cells; delta storage pool disease; HPS1; HPS1-RELATED CONDITION
Parent terms: is a Hermansky-Pudlak syndrome; is a Albinism
Evidence codes: IEA electronic annotation

Associated genes (3):
- Hps1 (HPS1, biogenesis of lysosomal organelles complex 3 subunit 1): implicated via orthology, IEA based on HPS1 (Hsa), Hps1 (Mmu)
- Rab27a (RAB27A, member RAS oncogene family): implicated via orthology, IEA based on Rab27a (Mmu)
- Ap3d1 (adaptor related protein complex 3 subunit delta 1): implicated via orthology, IEA based on Ap3d1 (Mmu)
